Phenotype: adult brain
Species: Drosophila melanogaster
Database: FlyBase phenotype annotations (phenotypic class, or the anatomical structure affected)
Description: Portion of the adult central nervous system found in the head, consisting of the cerebral and gnathal ganglia (Ito et al., 2014).
Identifier: FBbt:00003624
Parent terms: is a brain; part of adult head; part of adult central nervous system
Child terms with annotated genes: adult brain cell body rind (9); adult DN period neuron (1); Pdf neuron close to calyx (1); Pdf neuron close to tritocerebrum (2); lobula plate tangential neuron (2); LN period neuron (28); dorso-lateral dopaminergic neuron (3); AC thermosensory neuron (1); adult antennal lobe local neuron (6); small field neuron of the central complex (1); large field neuron of the central complex (3); adult brain neuropil glial cell (2); adult central brain (184); adult visual projection neuron (27); adult Kenyon cell (21); adult SMPad1 (female) lineage clone (1); adult CREa1 (female) lineage clone (1); adult SMPad1 (male) lineage clone (1); adult CREa1 (male) lineage clone (1); adult primary visual center (249); adult antennal lobe projection neuron (50); adult antennal lobe tract (1); adult dopaminergic PAM neuron (4); dopaminergic PAL neuron (2); dopaminergic PPM1 neuron (5); dopaminergic PPM2 neuron (5); dopaminergic PPM3 neuron (4); dopaminergic PPL1 neuron (14); mushroom body output neuron 11 (1); adult brain surface glial cell (8); adult cerebral ganglion (400); adult lateral horn type II neuron (2); adult antennal mechanosensory and motor center projection neuron (3)
Further genes annotated only to more specific terms: 433

Genes whose perturbation gives this phenotype (96):
- eggroll (eggroll): eggroll<1> PMID:9382801
- drd (drop dead): drd<1> PMID:8494644; drd<lwf> PMID:29371099
- Nos (Nitric oxide synthase): Nos<Δ15> PMID:25232965
- milt (milton): milt<92> PMID:22920254
- vid (visual system disorganizer): vid<1> PMID:9226435
- ems (empty spiracles): ems<3> (somatic clone) PMID:17314131
- chico (chico): chico<1> PMID:22342328
- Atpalpha (Na pump alpha subunit): Atpα<CJ10> PMID:19455355; Atpα<CJ13> PMID:19455355; Atpα<DTS2> PMID:12598616; 9 more
- tra (transformer): tra<1> (medial, female) PMID:16281036
- BckdhB (Branched chain keto acid dehydrogenase E1 subunit beta): Bckdhb<Δ> PMID:39838082
- ari-1 (ariadne 1): ari-1<5777> PMID:10880484
- cathD (cathepsin D): cathD<1> (conditional) PMID:15837574
- Pink1 (PTEN-induced putative kinase 1): Pink1<B9> PMID:38092273; Pink1<B9> PMID:24896179; Pink1<B9> PMID:37481943; 2 more
- levy (levy): levy<1> PMID:17435251
- Tbp (TATA binding protein): Tbp<sI10> (progressive) PMID:25104854
- Sod1 (Superoxide dismutase 1): Sod1<n1> PMID:7567977
- fbl (fumble): fbl<1> PMID:19602483; fbl<1> PMID:18407920
- S(rux)2C (S(rux)2C): S(rux)2C<2> PMID:9000053; S(rux)2C<1> PMID:9000053
- Sap-r (Saposin-related): Sap-r<2.2> PMID:28389479; Sap-r<2.2> (progressive) PMID:28389479
- Hecw (Hecw ubiquitin protein ligase): Hecw<CI> PMID:34531401; Hecw<KO> PMID:34531401
- Sod2 (Superoxide dismutase 2 (Mn)): Sod2<n283> PMID:18078670
- para (paralytic): para<ts1> PMID:16272407
- Git (G protein-coupled receptor kinase interacting ArfGAP): Git<ex21C> PMID:25792865
- brat (brain tumor): brat<11> (somatic clone) PMID:16774999
- ato (atonal): ato<1> PMID:10774724
- swm (second mitotic wave missing): swm<unspecified> PMID:9000053
- drpr (draper): drpr<Δ5> PMID:25111228
- Spg7 (Paraplegin): Spg7<del> (progressive) PMID:29467464
- CadN (Cadherin-N): CadN<405> (somatic clone) PMID:21303851; CadN<M19> (somatic clone) PMID:21303851
- tau (tau): tau<P251L> PMID:38599684
- Appl (beta amyloid protein precursor-like): Appl<d> PMID:22266106
- p53 (p53): p53<5A-1-4> (chemical conditional) PMID:30563404
- rut (rutabaga): Adcy1<rut-2080> PMID:17363675
- cert (ceramide transfer protein): cert<S149L> PMID:36976648; cert<WT.cGa> PMID:36976648
- f (forked): f<+t13> PMID:22920254
- zip (zipper): zip<1> PMID:22920254
- Poxn (Pox neuro): Poxn<ΔM22-B5> PMID:12421707
- sws (swiss cheese): sws<1> PMID:22227001; sws<1> PMID:22266106; sws<1> PMID:9295388; 4 more
- Atg18a (Autophagy-related 18a): Atg18a<KG03090> (adult stage, somatic clone - tissue specific) PMID:32165611
- Gba1b (Glucocerebrosidase 1b): Gba1b<KO> PMID:38127816; Gba1b<KO> PMID:27852774
- SNF4Agamma (SNF4/AMP-activated protein kinase gamma subunit): SNF4Aγ<loe> PMID:12456644; SNF4Aγ<loe> PMID:22266106
- BckdhA (Branched chain keto acid dehydrogenase E1 subunit alpha): Bckdha<Δ> PMID:39838082
- vex (vexed): vex<MI01691> PMID:36323700
- lncRNA:mimi (mimi): lncRNA:mimi<Δ> PMID:36170367
- CASK (CASK): CASK<β-null> (pharate adult stage) PMID:37805506
- sqh (spaghetti squash): sqh<AX3> PMID:22920254
- dnc (dunce): Pde4<dnc-1> PMID:17363675
- mle (maleless): mle<nap-ts1> PMID:16272407; mle<nap-ts1> PMID:22513411
- Atg8a (Autophagy-related 8a): Atg8a<EP362> PMID:38292423; Atg8a<3-1> PMID:38701988; Atg8a<3-31> PMID:38701988
- Npc1a (Niemann-Pick type C-1a): Npc1a<1> (adult stage) PMID:18579730
- Trpml (Transient receptor potential cation channel, mucolipin): Trpml<1> PMID:19041749
- futsch (futsch): futsch<olk1> PMID:22266106; futsch<K68> PMID:23439121
- azot (ahuizotl): azot<DsRed(T4)> PMID:25601460
- Tpi (Triose phosphate isomerase): Tpi<sgk-1> PMID:16980388
- CPT2 (Carnitine palmitoyltransferase 2): Cpt2<δ3> PMID:25588812
- comt (comatose): comt<1> (heat sensitive) PMID:25519897
- Vps13 (Vacuolar protein sorting 13): Vps13<c03628> PMID:28107480
- park (parkin): park<25> PMID:27336715
- Bcat (Branched chain amino acid transaminase): Bcat<Δ> PMID:39838082
- mir-31a (mir-31a stem loop): mir-31a<KO> PMID:28754981
- whd (withered): whd<EY20655> PMID:25588812
- fru (fruitless): fru<M> (female) PMID:20832311; fru<NP0021> (medial, male) PMID:16281036
- Dbct (Dihydrolipoamide branched chain transacylase E2): Dbct<Δ> PMID:32680850; Dbct<Δ> PMID:39838082
- Top1 (Topoisomerase 1): Top1<JS> PMID:17360915
- GLaz (Glial Lazarillo): GLaz<Δ2> PMID:16581513
- Dld: Dld<Δ> PMID:39838082
- Atg6 (Autophagy-related 6): Atg6<1> (adult stage, somatic clone - tissue specific) PMID:32165611
- Atxn7 (Ataxin 7): Atxn7<KG02020> PMID:24493646
- sni (sniffer): sni<1> (progressive) PMID:22227001
- iPLA2-VIA (calcium-independent phospholipase A2 VIA): iPLA2-VIA<null> PMID:31548400; iPLA2-VIA<25FRT> (progressive) PMID:29440694; iPLA2-VIA<EY05103> (progressive) PMID:29440694; 1 more
- ND-23 (NADH dehydrogenase (ubiquinone) 23 kDa subunit): ND-23<60114> PMID:29496745
- Eip74EF (Ecdysone-induced protein 74EF): Eip74EF<A.hs> (heat sensitive) PMID:22343898
- glu (gluon): glu<k06821a> PMID:11267866
- drl (derailed): drl<P1> PMID:11335107
- FoxP (Forkhead box P): FoxP<5-SZ-3955> PMID:24964149
- Galphao (G protein alpha subunit o): Gαo<G203R> PMID:36206333
- dod (dodo): dod<EY03779> PMID:34525372
- Tdc2 (Tyrosine decarboxylase 2): Tdc2<RO54> PMID:15691831
- Hsp67Bc (Heat shock gene 67Bc): Hsp67Bc<0> PMID:34719095
- eag (ether a go-go): eag<1> PMID:16272407
- Svip (small VCP interacting protein): Svip<KO> PMID:33479240
- dnr1 (defense repressor 1): dnr1<2-133> (progressive) PMID:23613578
- Cpes (Ceramide phosphoethanolamine synthase): Cpes<KO> PMID:30185559; Cpes<1> PMID:36713590
- CG8176 (uncharacterized protein): Sgip1<KO-WS> PMID:39332416
- ey (eyeless): ey<JD> PMID:11153010; ey<D1Da> PMID:11153010
- Adar (Adenosine deaminase acting on RNA): Adar<5G1> PMID:32221286; Adar<1F4> PMID:10966106; Adar<E374A> PMID:32221286; 1 more
- Ald1 (Aldolase 1): Aldo<m4> (progressive) PMID:22882183
- htt (huntingtin): htt<98E2> (progressive) PMID:25686248
- Lam (Lamin): Lam<K2> PMID:34525372
- br (broad): br<rbp-1> PMID:1936557; br<1> PMID:1936557; br<6> PMID:1936557; 5 more
- sei (seizure): sei<2> PMID:12598616
- Sema2b (Semaphorin 2b): Sema2b<f02042> PMID:23719164; Sema2b<f02042> (somatic clone) PMID:23719164
- Atg5 (Autophagy-related 5): Atg5<5cc5> PMID:26812546
- mbr (mushroom bodies reduced): mbr<1> PMID:10623902
- acd(2)5N18 (auditory courtship defective 5N18): acd(2)5N18<5N18> PMID:9405700
- vap (vacuolar peduncle): vap<2> PMID:12529440; vap<2> PMID:24816559; vap<KS67> PMID:12529440; 2 more
